Relations of Homo sapiens RABIF in curated interaction databases, through Pathway Commons

RABIF interacts with ABCE1 (BioGRID) [PMID 35831314]; AHSA1 (BioGRID) [PMID 26344197]; AK4 (BioGRID) [PMID 33961781]; ALDH6A1 (BioGRID) [PMID 33961781]; ALDH9A1 (BioGRID) [PMID 35831314]; C5AR1 (BioGRID) [PMID 33961781]; C9orf72 (IntAct) [PMID 27103069]; CA14 (BioGRID) [PMID 33961781]; CARMIL1 (BioGRID) [PMID 35831314]; CBR3 (BioGRID) [PMID 26344197]; CD59 (BioGRID) [PMID 33961781]; CEACAM21 (BioGRID) [PMID 33961781]; CELF1 (BioGRID) [PMID 33961781]; CLIC4 (BioGRID) [PMID 26344197]; COMT (BioGRID) [PMID 35831314]; DIAPH2 (BioGRID) [PMID 35831314]; ECPAS (BioGRID) [PMID 26344197]; EIF3F (IntAct/BioGRID) [PMID 32296183]; EPS8L2 (BioGRID) [PMID 35831314]; EVL (BioGRID) [PMID 35831314]; FAM83H (BioGRID) [PMID 35831314]; GDI2 (IntAct) [PMID 25860027]; GFUS (BioGRID) [PMID 26344197]; GPM6A (BioGRID) [PMID 33961781]; IQGAP1 (BioGRID) [PMID 33961781].
RABIF interacts with IQGAP2 (BioGRID) [PMID 33961781]; ITGA2 (BioGRID) [PMID 10094488]; ITGA3 (BioGRID/HPRD) [PMID 10094488]; ITGA5 (BioGRID) [PMID 10094488]; ITGA6 (BioGRID) [PMID 10094488]; KIFC3 (IntAct/BioGRID) [PMID 32296183]; KYAT3 (IntAct/BioGRID/HPRD) [PMID 16169070]; LAMTOR5 (IntAct/BioGRID/HPRD) [PMID 16169070]; LARP1B (IntAct/BioGRID) [PMID 32296183]; LETM1 (BioGRID) [PMID 33961781]; LHFPL4 (IntAct/BioGRID) [PMID 28514442, 33961781]; LMCD1 (IntAct/BioGRID) [PMID 32296183]; LNX1 (IntAct/BioGRID) [PMID 32296183]; LRMDA (BioGRID) [PMID 32296183]; LZTS1 (IntAct/BioGRID) [PMID 32296183]; MAT1A (BioGRID) [PMID 26344197]; MICALL2 (IntAct) [PMID 20360068]; NAPG (BioGRID) [PMID 33961781]; NARS1 (BioGRID) [PMID 26344197]; PAG1 (BioGRID) [PMID 33961781]; PDXK (BioGRID) [PMID 26344197]; PFAS (BioGRID) [PMID 26344197]; PNPO (BioGRID) [PMID 26344197]; PTAFR (BioGRID) [PMID 33961781]; PVR (BioGRID) [PMID 33961781].
RABIF interacts with QRICH1 (BioGRID) [PMID 35831314]; RAB10 (IntAct/BioGRID) [PMID 26824392, 28894007, 33961781]; RAB13 (BioGRID) [PMID 33961781, 35271311]; RAB15 (BioGRID/HPRD) [PMID 12105226]; RAB19 (IntAct/BioGRID) [PMID 32296183]; RAB1A (IntAct/BioGRID) [PMID 12788069, 32296183, 33961781]; RAB1B (IntAct/BioGRID) [PMID 28514442, 32296183, 33961781, 35271311]; RAB3A (IntAct/BioGRID/HPRD) [PMID 9013620, 25416956, 32296183, 33961781]; RAB3B (IntAct/BioGRID) [PMID 32296183, 33961781]; RAB3C (IntAct/BioGRID) [PMID 32296183]; RAB3D (IntAct/BioGRID) [PMID 32296183]; RAB8A (IntAct/BioGRID/HPRD) [PMID 16541104, 20360068, 26824392, 29125462, 33961781]; RAB8B (IntAct/BioGRID) [PMID 28514442, 33961781]; RAD21 (BioGRID) [PMID 33961781]; RAP1A (BioGRID) [PMID 33961781]; RASSF5 (IntAct/BioGRID) [PMID 21516116, 25416956]; RBMXL1 (HPRD) [PMID 16169070]; RECQL (BioGRID) [PMID 33961781]; REL (IntAct/BioGRID) [PMID 25416956]; RPS6KA3 (BioGRID) [PMID 35831314]; SLC25A31 (BioGRID) [PMID 33961781]; SRC (BioGRID) [PMID 33961781]; SYTL4 (IntAct) [PMID 20360068]; TAF1 (BIND) [PMID 12808131]; TCF4 (IntAct/BioGRID) [PMID 25416956].
RABIF interacts with TERF2IP (IntAct/BioGRID) [PMID 21044950]; UTP14A (IntAct/BioGRID/HPRD) [PMID 16169070]; VIPAS39 (BioGRID) [PMID 33961781]; WARS1 (BioGRID) [PMID 26344197]; WDR48 (BioGRID) [PMID 35271311]; ZNF148 (BioGRID) [PMID 35271311]; ZNF544 (IntAct/BioGRID) [PMID 21516116].